Disease: vertebral anomalies and variable endocrine and T-cell dysfunction
Species: Caenorhabditis elegans
Database: Alliance of Genome Resources disease annotations
Description: A syndrome that has material basis in heterozygous mutation in the TBX2 gene on chromosome 17q23 and is characterized by craniofacial dysmorphisms, cardiac anomalies, skeletal malformations, immune deficiency, endocrine abnormalities and developmental impairments.
Identifier: DOID:0070345
Synonyms: heterozygotes for TBX2 variants; VETD
Parent terms: is a autosomal dominant disease; is a syndrome; is a Multiple Abnormalities
Evidence codes: IEA electronic annotation

Associated genes (1):
- tbx-2 (T-box protein 2): implicated via orthology, IEA based on TBX2 (Hsa)
